interleukin-12 beta subunit binding
Canis lupus familiaris, Gene Ontology annotations

Binding to the beta subunit of interleukin-12.

Identifier: GO:0042163
Synonyms: CLMFp40 binding; IL-12B binding; IL-12p40 binding; NKSFp40 binding
Parent terms: is a interleukin-12 binding
Aspect: molecular function
Evidence codes: IEA electronic annotation

Genes annotated directly (1):
- IL12A (interleukin 12A): enables, IEA
